GO term: positive regulation of adipose tissue development
Species: Macaca mulatta
Database: Gene Ontology annotations
Description: Any process that activates or increases the frequency, rate or extent of adipose tissue development.
Identifier: GO:1904179
Synonyms: up regulation of adipose tissue development; up-regulation of adipose tissue development; upregulation of adipose tissue development
Parent terms: is a positive regulation of developmental process; is a positive regulation of multicellular organismal process; is a regulation of adipose tissue development
Regulates: positively regulates adipose tissue development
Aspect: biological process
Evidence codes: IEA electronic annotation

Genes annotated directly: involved in, IEA (7):
LPL, NR1H4, PRKAA1, SACK1A, SH3PXD2B, SIRT1, SORL1
